Gene list: HES1
Species: Homo sapiens
Database: Harmonizome dataset JASPAR Predicted Human Transcription Factor Targets 2025
Description: hes family bHLH transcription factor 1. This protein belongs to the basic helix-loop-helix family of transcription factors. It is a transcriptional repressor of genes that require a bHLH protein for their transcription. The protein has a particular type of basic domain that contains a helix interrupting protein that binds to the N-box rather than the canonical E-box. [provided by RefSeq, Jul 2008] (NCBI Entrez Gene Database, 3280)
Link: https://ncbi.nlm.nih.gov/gene/102724023
Set type: transcription factor
Association: target gene-transcription factor associations predicted using known transcription factor binding site motifs
Measurement: association by computational motif search

Genes (2500):
QTGAL, POTEB3, EPS8L2, MRPL23, ASMTL, TRIM71, RNASEH1, ZNF565, FNIP1, CD99, GET4, SCO2, SMIM29, TAFA5, CERS1, CCNI, RNF208, TRAF3, TCF3, SRMS, GTPBP6, SUMO2, TAF4, USP9Y, SND1,
CLMN, FZD9, NKIRAS1, LAMP1, COX20, KREMEN2, PRDM15, SRCIN1, SLC22A31, NR2F6, DIP2C, H4C15, FNDC10, HIPK2, PLXNA3, COMMD3-BMI1, FAM174C, POTEI, TEX28, TKTL1, CPXM1, POTEC, LRIG3, NEURL2, ERBB4,
KDM2A, ADCY8, ATRNL1, SETD3, GNAZ, MEX3D, CBFA2T2, AK8, TNRC6C, FN3K, ZXDC, SPNS1, TBC1D24, NETO2, TCF20, KAT6A, QKI, ZNF512B, KLF4, JPH1, LMBR1, KIF26A, SFTPC, TFDP3, KLF13,
BRD1, ULK3, GDNF, TNFRSF1B, PLCXD1, TGIF2-RAB5IF, MPC1L, IGF1R, IKZF2, RRP1B, FOXRED2, ATOX1, AMDHD2, HS3ST5, RBBP7, FAM184B, SLCO4A1, GRK5, POTEH, CIART, ANKRD9, CBX6, INSM1, BRSK2, DOK7,
MAP3K2, MLXIPL, CEBPA, LINGO3, SIPA1L3, IFRD2, SMARCA4, GIGYF1, FLT4, TENM2, RAB11FIP2, ZNF236, DDHD1, H2AC11, TMEM170B, RILPL1, HS3ST6, KLF15, USP48, CSNK1G2, RNF170, SFRP1, SLC22A3, DPP4, HRAS,
CARM1, ZBTB37, USP32, TRPM2, TMEM116, S100A10, SVEP1, AFG3L2, AGAP1, FBXL13, GNB4, USP25, TMEM44, AUTS2, ENOPH1, HNRNPDL, DOCK5, PDZD4, FBXL4, SCMH1, SLIT3, HOOK3, ACD, ELOVL2, GAREM2,
ATP5F1E, RIMS4, ADGRB2, HS6ST1, TTLL8, SLC25A19, KCNH8, SCT, MEIOSIN, ARHGAP12, TRIB1, ZFPM1, DDX18, AFAP1L1, SLC5A3, TEC, CFAP99, ZSWIM6, ASXL3, ITM2C, CDH15, GTF2IRD2B, H3C13, CPLX3, CLIC1,
CCDC169-SOHLH2, LONP1, CATSPERD, NAPB, NUDT14, CCSAP, GNL1, SALL3, ERG, HGH1, RNF157, BNIP3, PTPRS, MGAT4D, ILF3, SPG21, PNLDC1, SLTM, AMIGO2, DENND5B, APLN, GTF3A, GNPDA1, SDK1, PCDHGA5,
MCUR1, HLCS, PLPP2, CFAP276, WDR87, SAPCD2, TMEM163, ZZZ3, TXN2, GSR, NTN3, SLC6A15, PACS1, ANKS1B, ZNF367, METRNL, CDC37, DHDDS, PATZ1, CRELD1, NUBP2, TBX4, SLC7A1, ABCC8, BARX1,
ADAMTSL4, RFNG, CHDH, BRD3, FOXC1, NOD2, MTSS2, DIPK1B, CAMSAP1, HS3ST3A1, ACHE, GRSF1, HPS5, SNX32, PTPRN2, ATP9B, ACACA, TADA2A, CGREF1, RAD23A, VEZT, SHROOM2, IGSF9B, SRFBP1, B3GAT1,
TIGD5, GJA3, PKN1, PRELID1, RAB24, BID, MCM7, TMEM185B, SACK1H, FAXC, KLRG2, EHMT1, LRMDA, INSR, CSF2RA, PGRMC2, DNAAF9, EFNA2, ARC, ACAD9, CTBP1, ZBTB21, STK39, PWWP2B, LCORL,
DTNB, BRI3BP, JAG2, ZNF516, MAP2K2, PUSL1, FTCDNL1, TMEM263, TRABD2B, SGSM2, LGI3, LRRC45, MARCHF11, RHBDL1, CBX2, MACROD1, PIM3, RFC4, LMX1A, ZNF639, TMEM240, MAN1B1, ING5, ARL8A, PARD6A,
TBCD, NKX6-2, SLC9A2, DNPEP, CDC25B, CENPB, TTLL4, AGRN, GRB10, GSG1L, MSI1, SCN5A, RAB3A, ISM2, FLNA, CHD6, RCL1, RHOU, KLRG1, TACC3, SEC14L3, PRRX2, NPTX2, FAM120B, PLA2G12A,
CACNA1B, OLFML2A, ELOB, BCAR3, HSDL1, DNAAF1, GRID1, CKS1B, MAFK, MAP4K2, IFIH1, GCA, LSM14B, CHSY1, ZBTB7A, CD302, UBL4A, LAMTOR5, NAPSA, RUVBL1, POU4F2, ADAMTS17, FBH1, AZIN2, NFATC1,
SHPRH, CELSR1, PER3, TFAP4, SNX17, PDXK, ANKRD16, ADAP1, NHLRC1, MMP28, VMAC, SLC25A1, GZF1, MIPEP, TMEM65, ECHDC3, MIMS1, RNMT, PYGO1, IRAK1, KANK1, SYCE3, NECTIN2, SLC39A13-AS1, RNF227,
SLC25A31, PRR3, EN2, ATP2A3, HMGN1, SAP25, CMTM2, PPP1R14B, REV1, TPTE, GAA, DYM, ATAD3A, GALNS, SLC25A40, RNF228, JOSD1, TRAPPC9, SYNJ2, ABCA3, BAX, SLC30A5, PFKL, CENPM, SMIM45,
POTEM, ZMAT3, NATD1, SLC25A13, NDUFAF7, RALGAPA2, MZB1, KCNA7, TRAP1, YDJC, PTGER3, OTUB2, POU2F1, ADGRA3, NGB, SOX11, SHISA8, FRAT2, EHMT2, HNRNPC, SCAMP5, NOP14, GRK4, PRXL2C, SMAD2,
POU3F1, RPP25, ZNRF2, TULP4, RHOA, PPY, ENO1, RTL6, TMEM132E, TIGD2, FAM13A, ISG15, ELFN2, SDC3, TMEM171, APOLD1, BRF1, EPHA8, UNKL, SACK1F, MAN1C1, ICAM5, GALP, THUMPD2, PIWIL1,
PTCH1, GTF2A1, MROH1, CADPS2, ZNF239, HNRNPD, ZNF385B, ATOH7, HSF1, BOP1, FAM78B, C1QC, SLC2A4RG, WDR35, LRRC20, FHIT, CHST8, SIAH2, INPP5A, ZNF124, PHF21B, SPESP1, FAM78A, ACTR3C, RPUSD1,
ENOX1, GNPTG, TARBP1, TMEM80, SKIL, CTSD, CTHRC1, DUSP2, MAP6D1, FRYL, MYRF, PANK4, TIMM13, SYCP2, PRKD3, YWHAH, TCTA, APRT, CCT6B, ALX3, TGFBRAP1, DENND1A, F8A3, MTCL1, SMYD3,
GPR143, ZFR, PFN3, INSYN2A, RHEB, GMEB1, LPCAT1, SPCS3, COMMD5, EXOSC6, CCDC107, DVL1, PKIA, TRMT2A, GOLGA8M, THAP7, CEP19, MPP3, TET3, FAM246A, RGS9BP, GPR12, GCHFR, CDV3, AP5B1,
REEP1, HSD11B2, MAP3K14, CLCN7, HOXC13, UBAP2, UBTD1, PEX10, DUSP8, GNA13, TMEM42, ARHGAP9, NPIPA2, LPIN2, NXPH2, UTF1, NPPC, TPD52L2, RGS14, ZXDA, ENTREP2, ARVCF, EP400, NSA2, IRX2,
JTB, SMAD6, PDZD8, TIMELESS, PPP1R3G, MOCOS, POLR3E, FAM124A, PTK2, IRF2BP2, CHD7, TMEM59L, GGTA1, CAMTA2, RASGEF1A, ADORA2B, NKX3-1, CENPP, MPND, OPN1MW3, SNAI1, KBTBD11, CHTF18, ZNF57, ANAPC13,
HM13, GPN3, NKX6-3, EPB41L4B, JAKMIP1, ETV7, HMGA2, LAMC1, GPR101, CTAG1A, XKR9, GSTT4, PRICKLE1, TIAM1, SMIM10L2B, CLUH, TMDD1, SLC7A5, RAN, COL23A1, FA2H, STK24, SNX30, SEPTIN5, RASD1,
RGS16, RRAGD, SLC15A1, FBXW9, FAM131B, CHORDC1, CASKIN1, ZC3H12C, ZNHIT3, SKAP1, WASL, PIK3R1, RHPN1, HLF, TRUB2, LRRC38, GATA5, AKR7A3, SELENOS, ZHX3, SLC35H1, UBALD1, MKX, DMTN, HRH3,
BEND7, IFT25, C2CD2, CDC16, RORA, MOAP1, LYSET, NCOR2, IGF2BP2, CANT1, RBPMS2, MPV17L, WNT11, HSF4, KIAA1191, CLDN3, POPDC3, RANBP9, ZNF316, PGBD5, ZNF384, CACNA1H, FOXO6, SLC25A29, ASTN2,
NHSL1, CACNG4, YPEL3, JSRP1, KLF3, CDK3, RPAP2, GLMN, PROK2, RNASEH2A, PKMYT1, GIT1, HES5, CDH4, ANKRD37, PRKCA, SETD6, QRFP, FLVCR2, CLYBL, IDH2, GRHL1, CD300LG, POLG2, PTGES2,
RGMA, TRIM35, SOBP, TRIM11, AVPI1, CIB2, SCARF2, PRDM5, SORBS1, ZFYVE28, ENTPD7, HECA, STAT1, POTEA, ADNP2, H2AX, GREB1, PATL1, CA8, HSD17B4, AXIN1, CMIP, KMT2C, EEFSEC, FOSB,
SYT10, MVD, SEPTIN11, APAF1, IKBIP, SMURF1, GIGYF2, CHN1, R3HDM4, RAPGEF5, RNF126, SYDE2, CCNK, NTF3, STOM, FRMPD1, PAIP2, HLX, SOWAHC, SEPTIN10, UPP2, MPST, VSX1, UACA, LDOC1,
RIMS1, CNNM3, C1R, SYCE2, MCRIP2, METTL26, ACY3, EOGT, TGFA, DHRS13, AREG, HOXA4, ARRDC1, DNER, FAXDC2, RGS12, PPP4R1, DENND2A, EDC4, TKT, NOVA1, PLEKHG4B, TLE1, ASAP1, SLC19A1,
EFNB2, MAN1A2, ZFTA, TDG, NRG3, COL27A1, NOP56, FZR1, FAM169A, PPAN-P2RY11, BSN, DNAJC9, EFNA3, SORCS1, MCF2L, TWSG1, WDR38, ARFRP1, FAM181B, CCDC42, FRMD3, EHD4, STX1A, FAM193A, YBX3,
GPRIN1, ETNK2, NAT14, PAX2, LRP3, RPS9, SNX25, LRRC73, CCDC122, PITPNA, KRT38, SNTG2, PLEKHN1, SLC20A1, PSG6, BOLL, ZBTB7B, STMP1, LIF, DRD4, CD164L2, WFDC1, INO80, ZNF511-PRAP1, PHF10,
GEMIN4, PM20D2, CHIC2, STARD9, PPP1R1B, SAYSD1, DVL2, NKX2-5, CAMK2G, CPT1A, MATCAP2, CCDC169, POLA2, PNMA6A, SLC25A32, HOXA5, ACVR1B, FAM120C, COLGALT1, EIF4E, AOPEP, HS3ST2, ATAD3B, GATD1, FGF6,
SLC35B2, TRPM7, UBR5, RIMS2, GPM6B, LTO1, OLIG1, PTEN, PWP2, DOCK7, MAP7D2, MLH3, COMTD1, CST7, ASCL2, CORO7-PAM16, CYP7B1, ADPRM, POLR3K, SNRNP25, PDE7A, PPP2R5A, RGS7, CEP295, LMNB2,
ZNF667, MAPT, GNMT, ZNRF3, ATP7A, PGK1, NUP188, DOLK, PIP4P1, CRIM1, EMC2, TRAPPC12, GTF3C4, DLL4, SLC2A1, BEX3, NHS, UPF1, CHAMP1, OLFM1, VPS8, RUBCN, PHYHIPL, BCOR, AGO4,
PPP2R2C, RRP7A, TTYH3, PYDC1, MRPL40, LRP5, GNAQ, MLLT6, ANKRD29, ADCY9, CATSPERQ, VTN, TBC1D3G, DUT-AS1, GRIN2B, SEC24B, TM2D2, CFAP100, WASHC2A, ZNF84, RMND5A, IGF2R, MTHFR, CPEB2, WDSUB1,
NT5C, HDAC5, MED13L, TRIP6, IL34, UBE2G2, PRKACB, MAPK1, ABCA2, DOCK3, ADAMTS1, CD55, ASAH1, KCNMA1, PDPK1, GLE1, FGD6, NFATC2, EMC6, TAX1BP3, ZNF497, ANKRD30A, FHDC1, MMP21, CEMIP,
ADO, SIRT2, TENT4A, LY6H, ISYNA1, BCLAF1, CCDC166, ATP6V1E2, SCGB1D1, RXRB, RECQL4, BCL7B, SLK, SYT5, CEBPZ, TACSTD2, GPR176, FADS2, AHI1, MAFG, MBTD1, DHX35, SMIM1, TSR3, TMEM192,
C1QTNF8, HELT, PIAS4, CLPX, CSTB, KEAP1, FOXO3, ZCCHC14, ABCB6, PEX5L, PTF1A, PUS1, LRRC58, FOXP1, DIPK2A, PPFIA3, CCDC93, SLC16A11, TOX3, ZNF10, NAB2, MTA1, PLA2G6, BIVM-ERCC5, BIVM,
IZUMO2, DNM2, RAD54L2, REV3L, FAM117B, ZNF775, ALPL, HSF2BP, FAM222A, PARD6B, SLC30A4, GPHN, PHF19, RSPO4, COX6A2, CDYL2, RPS19, SAMD1, BEGAIN, HP1BP3, NOXO1, GPR137B, DDN, IFT38, KPNA3,
B3GNT4, NAT10, TSR1, MAZ, ARHGAP39, MTHFD1L, RNF212, EDARADD, PLD6, ATP6V0E1, YTHDF1, ZNF341, BEX2, ENO4, NRL, RRAGB, STT3B, RHOT2, HDAC4, GFER, RASSF10, NMT2, COA7, THAP12, GVQW3,
QRICH2, LOC102724023, PNMA3, HLA-DMA, MEPCE, MAFA, UBE2Q2, EID3, MORC2, DYNLL1, SLCO5A1, GFM2, ZNF777, CLSTN1, LONRF1, ZNF525, PYCR3, REPS1, KIAA1958, ARHGDIG, BTF3L4, DRC5, MIXL1, CXCL16, ASPH,
NAA38, LNC-LBCS, ZFP92, STAT5B, ASIC1, CDKL5, NEDD4, ANAPC4, XYLT2, KCNK9, STC2, IRS2, NOMO1, SLC25A12, METAP1D, TTYH2, THRB, STK4, CRY1, SEZ6, PAQR9, RALGDS, ALDH4A1, TENM4, UBE2V2,
OSBPL3, FGD1, WHRN, RAB11FIP3, CHID1, RASA3, NWD2, HERC3, PABPC4, ZDHHC23, NAGPA, GPS2, NOL4L, CNNM2, CLTRN, NPAS3, STK31, THAP8, SLC41A1, WDR62, STX18, TMEM50B, LHX4, SGSH, MBLAC2,
F2RL3, DUSP4, PAWR, ATL3, DICER1, KHK, IL3RA, TUBGCP5, PPIH, TNFSF14, PSMA1, PDE3B, LY6E, OSBPL8, CCDC106, MARCKSL1, VCP, LRP8, NUDT4, RASGRF2, EML4, BLOC1S4, HCFC1R1, PRTG, TRIM25,
BRD7, ZNF318, PPP3CC, SULT4A1, LGI2, CFL2, BCL2L10, ALPP, BMP1, TMIE, LSM12, GOSR2, GRM8, ILKAP, LRP11, KDM7A, GAS6, ANAPC10, CYB561, PDHB, FOXO4, ZNF860, RTN4RL2, PRDM14, LAMA4,
PPHLN1, YAF2, NFIX, SPHKAP, SMCHD1, ZBTB46, FBXL20, DLX1, KDELR2, TMEM276, PCDHGA8, ZNF296, TMEM108, ZNF813, FBXO2, TMCO4, LRRC47, GBE1, SLC4A7, CAMK2N2, UQCRFS1, SQLE, ADAMTS20, NTSR2, KCNH4,
XPOT, COCH, PROC, NCOA5, ENHO, IRF7, PAH, ASCL1, PODXL2, SECTM1, RSAD1, MFSD8, ABHD18, DERL3, EXD1, KHDRBS3, DPEP3, LIN7B, PRKD2, UBE2Q1, PRSS21, TTC16, TYSND1, B3GAT2, AGBL4,
ELAVL4, AP4E1, USP46, CCDC78, RALGAPB, SLC1A2, ZMAT1, SEPHS1, WNT7B, UBXN6, DLX4, ST3GAL1, ADAM10, PIGW, ARHGDIA, MAFB, GSTCD, FASN, SCGB3A1, WDR88, CCDC154, NES, ING1, NCR3LG1, LAMA5,
GPRIN2, SCUBE1, RMC1, NUP133, SLC43A1, STARD10, PLLP, SH3RF3, LRPPRC, NKX1-2, BLOC1S3, RFLNA, COLGALT2, BNIP3L, BHLHE23, BEAN1, POLK, LENG9, AHCTF1, FCHSD2, RNF38, TRMO, AKAP10, MTCL2, WDR53,
PGGHG, TPTEP2-CSNK1E, TRIM7, DMBX1, LRRC10B, ANKRD63, BMP7, FBXO21, NSMAF, GRB14, ZFP36L2, RPS6KA5, NACC2, NUP62CL, DNAAF6, AKR1D1, STK17A, E2F1, RAB33A, ISG20L2, ATP7B, ALG11, ETF1, ASNS, G0S2,
MYBBP1A, KCNQ3, NKX2-4, UTP18, TENT4B, EPHA1, CREB3L2, AGRP, RTN4RL1, SIVA1, C2CD5, ICA1, IDH3A, KCNJ12, MRPS34, SLC35E3, SGSM3, SLBP, GGT6, CDCA7L, OXCT1, AP3D1, DOT1L, DYRK1B, ENTHD1,
CREBRF, RBAK-RBAKDN, ELAVL3, ALDH3B1, DEAF1, TNFRSF11A, CDH22, SUPT3H, GATAD2B, KIF13B, DMXL2, TANGO2, RBM14-RBM4, HOOK1, SLC45A4, TPK1, NOTCH1, SAMD11, SLC37A4, TWIST2, RABL3, BAIAP3, FBXO32, CBLN1, ZBTB12,
INSL3, NIFK, MRPL41, SSTR4, PLD5, DTYMK, NRG4, TMEM266, FAM131C, ITGB2, UQCR11, PNPT1, PRAG1, TESC, THAP11, TLE3, NF2, SUSD4, IL16, SLC24A3, TMCC1, SPTBN4, HNRNPL, TRIM50, FKBP6,
IRX1, TDRD9, ATP5MJ, ZNF638, FOXI1, PROSER2, SUCLG2, HSPE1, IDNK, DRAXIN, IER5L, GRIN2A, PLXND1, TXNDC16, ANGEL2, PITRM1, HRH2, DNAAF2, FLT1, CTXND1, CAMSAP3, CSGALNACT1, RCC2, SOX18, SEC22A,
NRARP, CRMP1, ADCY7, ZNF704, SLC38A2, DEPDC5, CATSPERZ, TNFSF4, KCNJ9, PPM1G, ZNF319, DDX54, SNRPC, CASK, GCSH, MNT, ADGRF3, BAD, GOLIM4, PNMA6E, DLGAP4, DGKG, MUC5B, AMZ1, RCAN2,
SORL1, CDK11B, VGLL3, POLR1D, CDK2AP1, H2AC25, H2BC26, ZNF527, SNX13, SLC9A7, CEP83, PDS5A, TRAPPC5, NFE2L2, KCTD1, ETFDH, RBFOX3, RNF5, SULT6B1, PPP1R12B, RRM2, RAB4A-AS1, IL11, RALB, ANXA11,
KLF6, TRIM62, NEUROG2, TECPR1, NXF1, ZNF438, MRPL14, BARD1, NCS1, BBLN, KBTBD7, NOP2, CCNL1, RFX1, F2RL1, FLT3, HACD1, CNTN3, SLC25A39, MEGF9, JMJD7, JMJD7-PLA2G4B, EIF2B4, PNCK, PHF7,
JPT2, CCSER2, BFSP2, CDC42, TBC1D10A, COL6A2, TMEM132D, SREBF2, SELENOO, EFS, SAXO3, FAM241B, ALS2CL, CHLSN, MESP1, LRIG1, SLC38A10, RNF144A, TIPE1, LMBRD1, PRPSAP1, INHBB, TMEM102, WASF3, RNF187,
NUDT8, UBE2N, PIERCE1, TRAPPC3, ZNF618, OAZ1, TRPV3, RABL2A, POU4F1, XYLT1, PELP1, MYO19, TIMP2, ADRA2B, POP7, MRPS6, ARHGAP20, BICD2, POLD1, GCC2, WT1, JARID2, F3, ARV1, FADS6,
NT5DC3, LGALSL, FLII, TBC1D9B, COG8, MGAT5B, H2AC14, H2BC14, LGALS3BP, FAM234B, ARHGEF1, KRI1, EEA1, PRSS12, TEAD4, HIC1, FSTL4, KIAA1671, KLHL25, BCAS3, ZBTB34, CHD1, SETBP1, MINK1, EPHB4,
PHACTR3, CTCFL, PNMA1, CALML6, DDIT4, MATCAP1, PDXP, SUN1, TRIM37, GAB2, CDC34, EIF4B, NCKIPSD, ALKBH2, DNAJB9, RGS19, OPRL1, ZMYND19, PHLDA2, MMS19, RNASE3, RNF32, SH2D4A, TPT1, PAG1,
NXPH4, NCOA4, SHC3, BMP2K, ARG2, PLVAP, DNAJA1, APTX, EIF4EBP1, MYO1E, CGB7, PRKN, ACVR1, CUL3, PRPF6, KXD1, GPR26, MAMDC4, BCL7C, VPS37D, FYN, MGARP, PGAM5, APOL1, ABCC4,
IQANK1, IHH, RNF145, HOXD9, PDPR, CIDEA, DBNDD1, TCF24, SLC2A4, PTK2B, EBF4, F13A1, MOGAT1, DPAGT1, OVOL1, ZHX2, POU2F2, RDX, FAM50B, MCL1, ZNF512, GADD45G, MSL2, GTF2H1, ERICH3,
HOXB4, PPP2R5C, ANKRD62, COMP, BATF3, SOCS1, ARF6, FREM3, TMOD3, ACBD4, DIPK1C, SP5, UFSP1, KRT37, DLGAP3, TSLIG3A, CHRFAM7A, FBXW8, DNAJC13, VPS11, FHOD1, TRIM2, KRTAP10-4, PLIN5, FSCN1,
MMAB, MT1HL1, NOTCH2NLB, S100A13, FAM178B, RTEL1, STMN3, JAKMIP3, COG5, HMBS, THAP4, LRFN4, MIA3, INPP5D, PPARD, MAVS, UPK3B, FBP1, LOC102724652, PSMB3, PCGF2, SLC25A6, FBXO22, SLC25A37, HNF1A,
DPYSL2, PNMA2, ERGIC1, HMGN4, WDR25, WARS1, SLC1A7, EEF1AKMT4-ECE2, TSPAN32, BOLA2B, RBPJL, WFIKKN1, TLE6, ATP6V0A1, TNFSF9, SEMA3G, DAZ3, DAZ1, STMN1, ZBED6, ZC3H11A, CDK16, TPRA1, CDK5RAP3, RCCD1,
SMKR1, KLHL42, UCKL1, PHYKPL, PAGE5, AIDA, DGCR6L, TMEM129, MRFAP1L1, KDM1A, POLE4, NOM1, CUTA, ATP6V1H, SIRT1, YY2, EIF3E, FBXO10, UGT1A1, SLC25A23, FOXM1, TULP3, SUSD6, KDM4B, CCNYL1,
TMX4, MRGBP, SRSF6, ACTL6B, MORC4, AMIGO1, DNPH1, MAX, CDIP1, TUBGCP3, PRTN3, AMPD3, RNASEK, EPB41L2, SYT2, WASHC2C, MCOLN1, ATP6V1G1, MEIOC, SNN, FAAP24, ATIC, PPP1R3B, TBCEL, LINC02854,
CEACAM1, TRAF7, PCDH8, G6PC3, GLYR1, SEMA6D, MXRA7, RGCC, CCDC102A, SRPX, TNKS2, RNF103-CHMP3, UBE2B, CDKL3, CCDC85C, DOC2B, PRDM16, PRKAG2, SDC4, SS18L2, CARNMT1, PEAK1, RARRES1, HMG20A, MFSD1,
EZH1, ABHD16B, DYNLT2B, ALYREF, PCNT, TMEM204, CBLL2, ARL2BP, PTBP3, GDI1, SLC35B3, UCP2, FGFR1OP2, INTS13, ALG6, SGO1, RPUSD4, SIRAL1, FADD, TAF8, CCND3, HNRNPA3, PAQR4, CTTN, PFN1,
CLCN6, PICALM, RBM15B, SLC20A2, PCGF6, SPAG6, BIRC6, KAT5, SLC12A8, SYNRG, NTHL1, MNX1, CCDC85B, COASY, ANKHD1, RBM33, SLC66A2, MED26, ENTPD5, LPAR2, PRR5-ARHGAP8, BBOF1, NANP, PRKRIP1, TMEM120A,
NKX2-2, IP6K1, MRPL53, ERN1, LARP4B, KITLG, MYB, H3C7, GPX1, RABGGTA, CISD3, PGP, BRD10, CTSF, SLC39A7, ADAM9, ICMT, NAXE, DZIP1, SHANK2, RFESD, CCDC6, PRDM1, FFAR2, RBMY1D,
NEDD4L, DDX4, SCRT2, SLC38A5, NFX1, AP5Z1, WDR6, CTAGE8, LIMK1, CUL5, RPEL1, PSTPIP1, SIRPD, PLTP, SNRNP48, CHAF1A, WDR90, OGDHL, ELOVL4, UBE2E2, ZFP90, ETFBKMT, ECSIT, NRP1, ADGRG2,
CSAD, CCBE1, LMO1, ARHGEF11, TPGS2, PLAGL1, SMG6, ISOC2, NOCT, STARD7, FBXO33, ZC3HAV1L, RMI2, GRPEL2, FAM163B, PRR18, CIPC, LHX9, FJX1, RNF130, BHLHA15, IGF2BP3, GNG4, PPIF, NR3C2,
KCNT1, ZNF783, GTPBP1, SERPINB6, THOC7, RPL7, UGGT1, GAL3ST3, TUSC2, SAMD14, ARFGAP3, RAB8A, SSH1, GJB6, HTR6, CATSPERT, ANKRD30BL, TNS3, ATG12, NRCAM, UGT8, ZNF595, CTNNBIP1, SF1, LAMC3,
EXOSC1, ZDHHC16, SF3B1, MMP24, SLC33A2, FITM2, CA12, CELF6, CHCHD4, TMEM43, GPR152, CABP4, ZBTB44, SFMBT1, ATP13A1, ELOVL1, PCYT2, TDRD1, SYN2, PLAAT1, NOL8, TUBB4A, AGTRAP, ABL1, ZNF766,
UNC13D, PPFIA4, PLS1, IL32, RTN4R, SLC8B1, WSB1, KATNAL2, NKX2-8, EPHB2, RIDA, AHCYL2, FAM217B, RBCK1, RAB3GAP2, ILDR2, MAEL, KDM6A, PLCG1, TRIM32, NEK1, SNX5, OLFM2, EIF2A, AFF2,
HSPA14, CDNF, MSANTD7, RPP40, ABCF1, CALM3, PTPN14, ASAP2, ABCB10, DNAJC11, AP1S2, COPRS, EIF5B, PDK3, NPAS2, DNASE1L1, PDE5A, HABP4, WWP2, NCKAP5L, RASGEF1C, SERPINE2, ZDHHC3, XPO1, ELOVL7,
TBC1D28, RPRD2, MRPL20, SMARCC1, CMC2, MAJIN, CCM2, DOP1B, PPP2R2D, STK25, PRKCE, NUP50, HNRNPR, CFAP418, KCNN1, BTBD17, HAP1, CCND2, TBC1D15, ARFGEF3, ADAMTS10, BCAR1, EIF2B3, ATP5MC1, TAF4B,
HS2ST1, IPO4, TRPC3, KIAA1614, RHOT1, TUG1, DDOST, ARHGAP44, FBN3, TP53INP1, TANC2, BEND4, WDR55, ZNF41, SCNN1G, SYT7, ZNF541, HSPBAP1, CENPU, TTLL11, RAB20, INCENP, ZNF395, EFNB3, TMEM179B,
THEM6, NEURL1, LRRC24, MORF4L2, DPYSL4, MARCHF1, SUPT16H, ADAM12, SLC19A2, EZH2, EIF4H, CENPVL3, CENPVL2, SERPINA2, ATXN2, SERGEF, DEPDC7, EFNB1, JMJD8, PLEKHA1, KCNK5, ANKRD13D, TEX12, ACTA2, MIF4GD,
PHC3, KMT2B, MCTP2, SLC45A3, COQ4, TSR2, TMEM258, FEN1, GAK, CLEC18A, HACL2, GNS, TBC1D30, AIMP2, EFNA4, EFNA4-EFNA3, MRGPRG, RIMS3, PRKAR1B, PNPLA2, AATF, SMAD7, ANKRD44, ATP2B1, SFT2D2,
MAN1A1, LACTB2, OTUD1, MXD3, APBB3, SLC35A4, SBNO1, ENDOD1, TTPA, BAHCC1, DHRS7B, PIEZO1, UNG, TREX2, ATP2C2, OGFRL1, ACTR1B, COG1, DYNC1LI1, ZNF814, OSGEP, SPPL3, PHC2, ZDHHC13, MTUS1,
HINFP, KCNS2, PIP4K2A, PSTPIP2, FBXL16, ADAMTS2, ZAR1L, DOCK6, MEX3A, MYO9A, MEGF11, TBK1, DNAAF5, UBB, HNF1B, ZPBP2, PTAR1, TPRG1L, GOLGA8A, UCN, SLC6A7, LIPT1, TSGA10, TBC1D22A, PAFAH1B3,
GYG2, SEMA7A, RAB31, SIK3, QTRT1, NUP62, FMNL3, FOXK2, METTL5, CPT1B, ERLIN2, GDPD5, LONRF3, GTF2B, CEP72, DNAJA3, POGLUT2, COXFA4L2, SMAD5, ADGRL1, APBB1, TM7SF3, RFX8, EGLN1, SS18L1,
GALNT9, MYO10, ZC3H7A, IRF4, CKB, ACSL4, MAPK11, PPCDC, KCND3, POM121L2, SLC15A4, ADRB3, CD248, HTR1D, MRPL18, ZNF692, TCP1, GMNN, CD47, TAF6L, PPIA, GAD2, LRRC32, COPS9, CSPG4,
TAPT1, NUTM1, NOP10, HNF4G, ANKRD33B, RASSF1, XKR8, AKR7L, RTL5, ECI2, COXFA4, ZFY, DAZAP1, MGAT4B, VN1R2, CCN4, SESTD1, ARHGAP45, TDRD7, JUP, TMBIM1, GPM6A, BMAL2, FKBP9, TRIL,
E2F6, PDGFA, AIRE, MEX3B, ACSL1, ARMCX1, LRRC14B, INSL6, CCDC40, VPS33A, TMEM222, PSPC1, PLEKHA7, RYK, CYS1, RELB, WEE2, SLC38A1, CNNM1, HEATR5A, DOCK10, FBF1, SPTY2D1, METTL25B, NSMF,
RNF217, BICRAL, ALG12, TLE5, LRP2, POLR2H, EGLN2, AOX1, LRRC4B, FBXW4, TAMM41, CT55, SLIT2, UBE2J2, SUMF1, DLEU7, GDF9, FKBP5, ZMYND12, PNMA8C, PEPD, MRPL45, PMPCA, ENTR1, AXIN2,
SOX10, TADA1, TBX1, CKAP5, ELAC1, PCBP3, EPRS1, FNDC11, LZTS3, SSBP4, RPL8, AJM1, MROH8, KCNJ2, MTCH1, ACP4, SLC52A2, PTPMT1, PRM3, TEAD3, ATP5IF1, PRKAR2B, PSG4, LRRC42, ANAPC16,
ZNF623, HNRNPA2B1, RAPSN, TXNDC5, UBE2R2, YIPF3, SSH3, SET, NENF, TBCB, KCTD15, NLGN1, LARGE1, HSPE1-MOB4, KCNK15, GAS7, RGS2, HNRNPM, DNAJC16, WDR75, AACS, SORT1, NR4A3, ERCC2, FN3KRP,
TEKTL1, SPATA17, SPNS2, RPH3AL, ALKBH4, SDHAF1, LRWD1, TP53BP2, FRA10AC1, AHRR, RNF24, DIPK1A, CAMTA1, LRRD1, HNRNPLL, COMMD8, UTP14A, CORO2B, MYD88, XBP1, PHAF1, CPNE7, ZIC5, ACAP3, EPS8,
VPS26C, DPP3, HSFX1, NELFB, UBE2F, FAM227A, ADI1, RNF167, SLC25A11, MTMR10, HSBP1L1, EN1, FLYWCH2, LIN52, ZSCAN10, SLC60A2, PURA, PKN3, FOXA2, UCK1, MAF, ITPRIP, MMD2, MKKS, MEIS2,
MCRIP1, RGL2, PTPN3, CDCP1, PAPSS2, PALM2AKAP2, DST, BEND6, ZCCHC24, PARD6G, DPEP2, ANXA2, KCNA3, ZNF347, MLNR, RHEBL1, NDUFA11, PDK4, MSL3, PHB2, EMG1, HOXB5, CTDP1, RELT, TMEM201,
PMEPA1, PIEZO2, RBFOX2, SEMA6B, ATP11A, TMEM238, L3MBTL4, RPL28, CRYBG1, MYBL2, SMAD9, GLIS1, TFCP2L1, TMEM11, WDR20, HSP90AA1, PPP1R3E, WRNIP1, WEE1, HERC5, INPP5F, VSIR, IGFBP3, PRR23A, RPL15,
GIMAP5, MPV17L2, ERGIC3, VARS1, CLIC3, ZBTB18, LMX1B, SMARCC2, CHKA, PREB, PARD3, FOXO1, PPP1R7, PTGER2, NANOS1, LOC390937, TM6SF1, CCDC88C, ZBTB20, DUSP5, TCERG1, EMP3, ABI2, NOMO3, DUS3L,
GPR137C, FXYD2, KCND2, PRRT1, H1-0, SFXN4, ATP5PF, MYDGF, SHB, TMEM120B, ERCC6, OSBPL5, TRIP12, SLC37A2, NCK1, PTGES3, EPHA2, FUS, PER1, SRXN1, BTNL9, SOX8, DPH6, CD81, VPS26B,
NKX1-1, MLLT3, DCHS2, ADAMTS19, CCDC83, PRXL2B, LDHA, SRD5A1, NSUN2, EXPH5, KICS2, GOLGA8B, GPR85, TNFRSF21, FAM221A, MFHAS1, POLE3, OPN1LW, MXD4, MYO7A, RNF186, TTC39A, CCDC185, SLC26A2, GEMIN5,
ALOX15, USP36, ANKRD27, FBXO15, LOC102724560, ZNF132, PPP1R27, LRRFIP1, STX1B, LZTS1, SPATA18, VOPP1, LNX1, PTGFRN, PSMB10, PGM2, RPP38, NAT16, CTC1, ABCB8, WDR59, SEPTIN6, DPH1, ASB13, MIS18BP1
